WP1256 NLR proteins
Mus musculus, miEAA, miRWalk Pathways mature

microRNAs (11):
- mmu-let-7b-5p
- mmu-miR-124-3p
- mmu-miR-136-5p
- mmu-miR-149-5p
- mmu-miR-15a-5p
- mmu-miR-181a-5p
- mmu-miR-26a-5p
- mmu-miR-324-3p
- mmu-miR-340-5p
- mmu-miR-34b-5p
- mmu-miR-9-5p
